Phenotype: delayed CNS synapse formation
Species: Mus musculus
Database: Mouse Genome Informatics, Mammalian Phenotype annotations of single-gene genotypes
Description: increase in time required to complete the process of generating connections between an axon and effector tissue or neuron
Identifier: MP:0002924
Parent terms: is a abnormal CNS synapse formation

Genes whose perturbation gives this phenotype (4):
- nd (nodding): nd/nd PMID:2280222
- Nrn1 (neuritin 1): Nrn1<tm1.2Ndiv>/Nrn1<tm1.2Ndiv> PMID:22190461
- Syn1 (synapsin I): Syn1<tm1Pggd>/Syn1<tm1Pggd> PMID:7568107
- Syn2 (synapsin II): Syn2<tm1Pggd>/Syn2<tm1Pggd> PMID:9513186
